cinnamaldehyde
Homo sapiens, Probes & Drugs

Targets (7):
- ALDH1A1 (aldehyde dehydrogenase 1 family member A1): biochemical pActivity 5.25
- ALOX5 (arachidonate 5-lipoxygenase): biochemical pActivity 4.46
- FTSZ: biochemical pActivity 5.2
- LMNA (lamin A/C): biochemical pActivity 6.2
- RORC (RAR related orphan receptor C): biochemical pActivity 4.9
- TRPA1 (transient receptor potential cation channel subfamily A member 1): activator, agonist; biochemical pActivity 4.72; cellular pActivity 5.05
- TRPV3 (transient receptor potential cation channel subfamily V member 3): activator, agonist
